Organism: Rattus norvegicus
Source: Rat Genome Database disease ontology annotations
Evidence codes: ISO sequence orthology

Genes annotated directly (1):
- Gja1 (gap junction protein, alpha 1): ISO from ClinVar PMID:12457340

Disease: Atrioventricular Septal Defect 3
Identifier: DOID:9007136
Synonyms: AVSD3
Parent terms: is a atrioventricular septal defect
